Disease: seborrheic keratosis
Species: Xenopus laevis
Database: Alliance of Genome Resources disease annotations
Description: Benign eccrine poromas that present as multiple oval, brown-to-black plaques, located mostly on the chest and back. The age of onset is usually in the fourth or fifth decade.
Identifier: DOID:6498
Synonyms: keratosis seborrheica; seborrheic keratoses
Parent terms: is a keratosis; is a acanthoma; is a skin benign neoplasm
Evidence codes: IEA electronic annotation

Associated genes (8):
- anxa1.3.L (annexin A1 gene 3 L homeolog): marker via orthology, IEA based on ANXA1 (Hsa)
- anxa1.3.S (annexin A1 gene 3 S homeolog): marker via orthology, IEA based on ANXA1 (Hsa)
- anxa1.2.S (annexin A1 gene 2 S homeolog): marker via orthology, IEA based on ANXA1 (Hsa)
- pik3ca.L (phosphatidylinositol-4,5-bisphosphate 3-kinase catalytic subunit alpha L homeolog): implicated via orthology, IEA based on PIK3CA (Hsa)
- pik3ca.S (phosphatidylinositol-4,5-bisphosphate 3-kinase catalytic subunit alpha S homeolog): implicated via orthology, IEA based on PIK3CA (Hsa)
- anxa1.L (annexin A1 gene 1 L homeolog): marker via orthology, IEA based on ANXA1 (Hsa)
- anxa1.S (annexin A1 gene 1 S homeolog): marker via orthology, IEA based on ANXA1 (Hsa)
- anxa1.2.L (annexin A1 gene 2 L homeolog): marker via orthology, IEA based on ANXA1 (Hsa)
